Organism: Candida parapsilosis CDC317
Source: Gene Ontology annotations
Aspect: molecular function
Evidence codes: IEA electronic annotation

Genes annotated directly: enables, IEA (4):
- YCP4 (flavodoxin-like fold family protein)
- CPAR2_406810 (uncharacterized protein)
- CPAR2_406820 (uncharacterized protein)
- CPAR2_406830 (uncharacterized protein)

GO term: NAD(P)H dehydrogenase (quinone) activity
Catalysis of the reaction: NAD(P)H + H+ + a quinone = NAD(P)+ + a quinol.
Identifier: GO:0003955
Parent terms: is a oxidoreductase activity, acting on NAD(P)H, quinone or similar compound as acceptor
